ZNF358 (zinc finger protein 358)
Homo sapiens, ChEA3 tissue library, urinary

Content: genes co-expressed with the factor in samples of this tissue

Co-expressed genes (300):
BTBD2, ENKD1, CCDC106, UBXN6, C8orf82, RFNG, PALM, CHLSN, MED16, RAB11B, GTPBP6, PIGQ, RING1, ZNF580, EEFSEC, SDR39U1, ECI1, SLC25A6, TAF6L, SELENOO, SLC2A4RG, MAF1, ZER1, BSG, ZNF784,
MLLT1, ARAF, ZNF837, ATG4D, PTDSS2, FBXL15, NOP53, ECSIT, RNF208, TCEA2, RTL8C, ANTKMT, CDIPT, TUSC1, PPP1R16A, NHERF2, SPHK2, USF2, SPSB3, FOXP4, TRIR, DNPH1, XAB2, PNMA6A, PRDX2,
AIP, WBP1, ZNF579, VPS28, ATP5F1D, NUDT16L1, HMG20B, DGCR6L, SLC33A2, VEGFB, PTMS, FIZ1, CASKIN2, SHARPIN, CAMSAP3, SLC22A17, MACROD1, CTSF, PRKAR1B, MRPL41, ENDOG, RUSF1, INTS15, GAMT, IRF2BP1,
VPS37D, MCRIP1, FBXW5, FLOT1, ZDHHC1, TP53I13, TMEM115, FCGRT, SLC25A23, AGPAT1, GNA11, TPGS1, LIME1, GPS1, FUZ, NOXA1, GPAA1, MPND, DYNC2I2, MVB12A, SORBS3, SDF4, SPATA2L, FAM234A, NDUFV1,
PCGF2, NEURL2, FKBP8, DNAJC4, LRRC75B, VASN, GPX4, PXMP2, MOSPD3, TMUB1, KIAA2013, EVA1B, HDHD3, CRTC1, GPR137, THAP4, ALKBH7, C16orf86, RHBDD2, GRINA, MPST, CISD3, NAGLU, LMF2, URAHP,
TSR3, PIK3R2, ZNF467, NUCB1, NDUFB7, NFKBIL1, MFSD12, SIGIRR, UCK1, ARF5, PRR5, ABHD17A, LDOC1, SEMA3B, APBB1, NRTN, NDUFS8, GCDH, HACL2, ERF, MEPCE, SPPL2B, POLR2E, SCRN2, BRAT1,
MAP2K2, TADA3, KLHL22, CPTP, GHDC, CCS, WDR13, CADM4, PSKH1, KAT5, OTUD5, SIRT3, NDUFA11, ZBTB22, SNTA1, MRPL43, MCAT, BAD, ISOC2, MOB2, ABHD8, CTDSP1, TMEM9, ZGPAT, SLC66A2,
TMEM259, DPM3, CHST13, STX10, WDR18, NAXD, GLIS2, NAPA, GALK1, TBKBP1, RAB11FIP3, TST, PCED1A, DHPS, MZT2B, MAPK8IP1, MYPOP, ROGDI, SEMA6C, RHOT2, REPIN1, USP20, SLC25A11, ZNF865, QTRT1,
AKR7A2, RTKN, FZR1, EIF3G, MIR1199, PCSK1N, ARL2, YJU2B, MRPL38, MED25, B3GAT3, BIN1, LHPP, PRR35, CHCHD10, TMED1, PEX11G, TBC1D13, BCAM, ZNF524, EVI5L, RP4-583P15.15, AMN, DECR2, PRX,
ATP6V1F, CLCN7, NDUFA13, MLST8, GDI1, DCXR, AURKAIP1, PEX10, SDSL, FN3K, AGTRAP, DNAJC30, MLF2, OBSL1, WBP2, PIAS4, SLC25A1, PTGES2, PPP1R12C, CLPTM1, CTXN1, TRAPPC6A, GET4, HPN, TMEM161A,
RAB40C, CUEDC1, GLB1L2, PLD3, ACOT2, ZNF428, REEP6, AC009014.3, H1-10, FAM50B, ACADS, SLC39A4, PPDPF, TECR, HSD17B14, NSMF, G6PC3, SART1, COPE, FAM174C, RABAC1, ATP6V0C, PTOV1, PHYHD1, TNFSF12,
RARA, TSPAN9, RXRB, CRAT, PRKCSH, HDAC6, CSNK1G2, PDF, ECHS1, IL17RC, STX5, GLTPD2, APOE, SMIM24, NPRL3, GSK3A, MCRIP2, AC018755.16, GRHPR, ACBD4, CCDC92, VPS51, RNF187, TMEM222, SAT2
